Set: hsa-miR-3655
Species: Homo sapiens
Database: Harmonizome dataset TargetScan Predicted Conserved microRNA Targets
Link: http://www.targetscan.org/cgi-bin/targetscan/vert_70/targetscan.cgi?mirg=hsa-miR-3655
Set type: microRNA
Association: target gene-microRNA associations predicted using conserved miRNA seed sequences
Measurement: association by computational motif search

Genes (60):
APOOL, MTCL3, TMBIM6, MEX3B, DDX5, BAG4, USP30, RBM39, PTPN21, MYPOP, KNG1, IRS2, EIF4B, MLX, PAX6, UCP3, TGFB2, MAP3K2, RUBCNL, SEPHS2, ARHGEF3, MBD6, MLKL, TAL1, ILDR2,
TMEM245, SMARCC1, ZMYM2, UBE2G1, CBFA2T2, ATXN10, ACADSB, JUND, SCGB3A1, TRIM3, KPNA6, APLNR, PDGFRB, IGFBP5, OTUD5, NCOA3, UTP14C, PDSS2, FNDC5, ANTXR2, EYA4, HUWE1, SYT11, GPM6A, ZBTB7A,
TXLNA, STX1B, ENTPD1, TNS1, PCARE, USP46, SDK2, ARHGAP26, CLYBL, BNC2
